# pancreas disease

Organism: Xenopus tropicalis
Source: Alliance of Genome Resources disease annotations
Further genes annotated only to more specific terms: 718
Evidence codes: IEA electronic annotation

An endocrine system disease that is located in the pancreas.

Associated genes (5):
- alb (albumin): marker via orthology, IEA based on ALB (Hsa)
- gip (gastric inhibitory polypeptide): marker via orthology, IEA based on Gip (Rno)
- hnf1b (HNF1 homeobox B): implicated via orthology, IEA based on HNF1B (Hsa)
- il1b (interleukin 1 beta): marker via orthology, IEA based on IL1B (Hsa)
- LOC105946938 (interleukin-1 beta-like): marker via orthology, IEA based on IL1B (Hsa)

Identifier: DOID:26
Synonyms: pancreatic disease; pancreatic diseases
Parent terms: is a endocrine system disease; is a gastrointestinal system disease
Child terms with annotated genes: pancreatic agenesis (3); renal-hepatic-pancreatic dysplasia (2); annular pancreas (3); neurohypophyseal diabetes insipidus (1); exocrine pancreatic insufficiency (13); opisthorchiasis (1); endocrine pancreas disease (220); cystic fibrosis (137); pancreatitis (137); Pancreatic Neoplasms (320); Pancreatic Cyst (1)
